Organism: Mus musculus
Source: Alliance of Genome Resources disease annotations
Evidence codes: IEA electronic annotation; TAS traceable author statement

Associated genes (3):
- Evc2 (EvC ciliary complex subunit 2): implicated via orthology, IEA based on EVC2 (Hsa) | implicated, TAS (Evc2<tm1.1Mis>) PMID:26219237
- Evc (EvC ciliary complex subunit 1): implicated via orthology, IEA based on EVC (Hsa) | implicated, TAS (Evc<tm1Jago>) PMID:17660199
- Wdr35 (WD repeat domain 35): implicated via orthology, IEA based on WDR35 (Hsa)

Further genes annotated to more specific terms (1):
Ift140

Disease: Ellis-Van Creveld syndrome
A syndrome characterized by short limbs, short ribs, postaxial polydactyly, dysplastic nails and teeth, and in many patients congenital cardiac defects that has material basis in homozygous or compound heterozygous mutation in either the EVC or EVC2 gene on chromosome 4p16.2.
Identifier: DOID:12714
Synonyms: Chondroectodermal Dysplasia; chondroectodermal dysplasias; Ellis-Van Creveld dysplasia; EVC; mesoectodermal dysplasia; mesoectodermal dysplasias
Parent terms: is a autosomal recessive disease; is a ectodermal dysplasia; is a osteochondrodysplasia
Child terms with annotated genes: asphyxiating thoracic dystrophy 1 (1)
